basal plasma membrane
Homo sapiens, miEAA, miRPathDB GO Cellular component mature

microRNAs (1):
- hsa-miR-125b-1-3p
